Set: Meckel syndrome type1
Species: Homo sapiens
Database: Enrichr library Rare Diseases GeneRIF ARCHS4 Predictions
Set type: genes associated with a disease
Resource: https://www.ncbi.nlm.nih.gov/gene/about-generif

Genes (200):
DNAI2, MORN5, NWD1, DNAI1, DNAI4, CFAP46, CFAP206, ZMYND10, STK33, BPIFB1, TPPP3, CAPSL, CYP4B1, RSPH1, DCDC1, CDHR3, DRC7, DNAH9, CFAP74, DZIP1L, CFAP47, RP11-467J12.4, CFAP263, SPEF1, DNAH5,
C11orf97, DNAH11, DNAH3, CDHR4, ARMC3, PLEKHA5, ROPN1L, PLEKHS1, SANBR, CLXN, SEC14L3, SPAG16, MAP3K19, CC2D2A, PPIL6, WFDC2, FOXJ1, HOATZ, CR392000.1, FAM229B, DNAH2, RSPH10B2, CCDC146, CFAP90, TTC29,
CIBAR2, DTHD1, DNAH7, CFAP52, CFAP45, DNAAF3, LRTOMT, MS4A8, C2orf81, CFAP300, TOGARAM2, TMEM190, TMEM232, CFAP44, SPAG17, CFAP126, TCTN2, C1orf87, CFAP100, SPATA18, DYDC2, CLIC6, KIF19, EFHC1, PIERCE1,
CABCOCO1, IFT140, SAXO2, CROCC2, C6orf118, LRRC71, HYDIN, RSPH4A, CFAP70, FAM216B, ODAD2, LRRC10B, TEKT2, CD164L2, TSPAN1, ODAD3, CHST6, KIAA2012, TIPE1, WFDC6, SAXO4, EFCAB12, CFAP144, VWA3A, SPEF2,
CAPS, FANK1, SCGB3A1, EFHB, SPAG8, SPA17, SPMIP6, DNAI3, PRR29, DCDC2B, TEX26, RFX3, NEK10, AK7, TEX9, LRRC74B, FAM227A, C7orf57, DYNLRB2, GAS2L2, ZNF474, LOC102723475, CCDC33, CLBA1, ODAD1,
CNGA4, ZBBX, CIMIP1, DNAH6, TMEM231, IFT172, CFAP65, CCDC78, CETN2, NEK11, DNALI1, CFAP221, ANKRD66, SCGB1A1, FAM81B, CFAP43, DRC1, MDH1B, FHAD1, ABCA13, DNAL1, CCDC17, CFAP57, VWA3B, STOML3,
WDR38, ECT2L, CEP126, DNAAF1, DRC9, CIMAP3, RSPH10B, TMEM67, DNAH12, PLEKHG7, CCDC40, SPAG6, TEKT4, FRMPD2, CFAP157, TTLL9, ERICH3, ALDH3B1, IFT22, CYP2F1, CHST9, NPHP1, CFAP141, TEKT1, UBXN10,
DNAH10, SNTN, DAW1, C11orf16, CFAP276, CXCL17, CFAP53, DNAI7, CCDC190, LRRC43, LDLRAD1, TUBA4B, CFAP91, LRRC23, TTC21A, RABL2A, MAPK15, DRC3, AKAP14, TSPAN19, TCTN1, LRRC46, AGBL2, ADGB, APOBEC4
